# autosomal dominant nonsyndromic deafness 10

Organism: Danio rerio
Source: Alliance of Genome Resources disease annotations
Evidence codes: IEA electronic annotation

An autosomal dominant nonsyndromic deafness that is characterized by postlingual onset in the third or forth decade of life with a flat or gently downsloping audioprofiles and has material basis in mutation in the EYA4 gene on chromosome 6q23.

Associated genes (1):
- eya4 (EYA transcriptional coactivator and phosphatase 4): implicated via orthology, IEA based on EYA4 (Hsa)

Identifier: DOID:0110542
Synonyms: autosomal dominant deafness 10; AUTOSOMAL DOMINANT NONSYNDROMIC HEARING LOSS 10; DFNA10
Parent terms: is a autosomal dominant nonsyndromic deafness
